# NONMMUG039543

Organism: Mus musculus
Source: miEAA, NPInter mature

microRNAs (2):
- mmu-miR-139-5p
- mmu-miR-1928
